Gene list: PMC9213768-mmc2.xlsx-Up- And Down-regulated genes-Donor1
Species: Homo sapiens
Database: Enrichr library Rummagene signatures
Study: PMC9213768
Set type: gene sets mined from supplementary tables of open-access papers
Resource: https://rummagene.com/

Labelled up (136):
- NWD1 (NACHT and WD repeat domain containing 1)
- TPSAB1 (tryptase alpha/beta 1)
- GADD45G (growth arrest and DNA damage inducible gamma)
- SERPINA6 (serpin family A member 6)
- PCSK1N (proprotein convertase subtilisin/kexin type 1 inhibitor)
- FIZ1 (FLT3 interacting zinc finger 1)
- APLP1 (amyloid beta precursor like protein 1)
- SSC5D (scavenger receptor cysteine rich family member with 5 domains)
- EFCAB10 (EF-hand calcium binding domain 10)
- ZNF791 (zinc finger protein 791)
- ABCA3 (ATP binding cassette subfamily A member 3)
- BEGAIN (brain enriched guanylate kinase associated)
- SULF2 (sulfatase 2)
- ZSCAN20 (zinc finger and SCAN domain containing 20)
- UNC5B (unc-5 netrin receptor B)
- NDUFAF8 (NADH:ubiquinone oxidoreductase complex assembly factor 8)
- GRIN3B (glutamate ionotropic receptor NMDA type subunit 3B)
- GLDN (gliomedin)
- CSDC2 (cold shock domain containing C2)
- SLC43A2 (solute carrier family 43 member 2)
- HSPA4L (heat shock protein family A (Hsp70) member 4 like)
- TMEM268 (transmembrane protein 268)
- SESN2 (sestrin 2)
- SNX29 (sorting nexin 29)
- PCARE (photoreceptor cilium actin regulator)
- NDUFAF6 (NADH:ubiquinone oxidoreductase complex assembly factor 6)
- MEF2D (myocyte enhancer factor 2D)
- CDC42BPG (CDC42 binding protein kinase gamma)
- H4C1 (H4 clustered histone 1)
- DLK1 (delta like non-canonical Notch ligand 1)
- BAX (BCL2 associated X, apoptosis regulator)
- IL24 (interleukin 24)
- B3GALT5 (beta-1,3-galactosyltransferase 5)
- H4C4 (H4 clustered histone 4)
- MAPT (microtubule associated protein tau)
- TNFRSF10A (TNF receptor superfamily member 10a)
- MCUR1 (mitochondrial calcium uniporter regulator 1)
- LYSMD3 (LysM domain containing 3)
- TNFRSF10D (TNF receptor superfamily member 10d)
- PTPRU (protein tyrosine phosphatase receptor type U)
- HES5 (hes family bHLH transcription factor 5)
- SLC6A14 (solute carrier family 6 member 14)
- SYTL1 (synaptotagmin like 1)
- SLC35D3 (solute carrier family 35 member D3)
- ANKRD65 (ankyrin repeat domain 65)
- VWA1 (von Willebrand factor A domain containing 1)
- ZMAT3 (zinc finger matrin-type 3)
- TNFRSF10B (TNF receptor superfamily member 10b)
- RASSF5 (Ras association domain family member 5)
- CDKN1A (cyclin dependent kinase inhibitor 1A)
- SSNA1 (SS nuclear autoantigen 1)
- RO60 (Ro60, Y RNA binding protein)
- H4C9 (H4 clustered histone 9)
- PBX3 (PBX homeobox 3)
- LRAT (lecithin retinol acyltransferase)
- VWCE (von Willebrand factor C and EGF domains)
- CELF2 (CUGBP Elav-like family member 2)
- EGR4 (early growth response 4)
- PLXNB2 (plexin B2)
- PRODH (proline dehydrogenase 1)
- SYNM (synemin)
- H4C12 (H4 clustered histone 12)
- RBMX2 (RNA binding motif protein X-linked 2)
- FBXL16 (F-box and leucine rich repeat protein 16)
- H4C15 (H4 clustered histone 15)
- CTSL (cathepsin L)
- DNAI3 (dynein axonemal intermediate chain 3)
- CHRNA3 (cholinergic receptor nicotinic alpha 3 subunit)
- TOMM7 (translocase of outer mitochondrial membrane 7)
- GPR142 (G protein-coupled receptor 142)
- H4C2 (H4 clustered histone 2)
- IER5 (immediate early response 5)
- BARHL1 (BarH like homeobox 1)
- TPPP (tubulin polymerization promoting protein)
- RASSF7 (Ras association domain family member 7)
- CNGA4 (cyclic nucleotide gated channel subunit alpha 4)
- PRR36 (proline rich 36)
- H4C5 (H4 clustered histone 5)
- TNFRSF10C (TNF receptor superfamily member 10c)
- H4C13 (H4 clustered histone 13)
- ABCA12 (ATP binding cassette subfamily A member 12)
- PROX1 (prospero homeobox 1)
- CCR8 (C-C motif chemokine receptor 8)
- CTSV (cathepsin V)
- CRTAC1 (cartilage acidic protein 1)
- H4C6 (H4 clustered histone 6)
- PPM1D (protein phosphatase, Mg2+/Mn2+ dependent 1D)
- FRMPD2 (FERM and PDZ domain containing 2)
- CPXM1 (carboxypeptidase X, M14 family member 1)
- ADPRHL1 (ADP-ribosylhydrolase like 1)
- SPATA18 (spermatogenesis associated 18)
- SNX29P2 (sorting nexin 29 pseudogene 2)
- IQANK1 (IQ motif and ankyrin repeat containing 1)
- ASTN2 (astrotactin 2)
- SPIN1 (spindlin 1)
- SEZ6 (seizure related 6 homolog)
- CASKIN1 (CASK interacting protein 1)
- FDXR (ferredoxin reductase)
- H4C14 (H4 clustered histone 14)
- BTG1 (BTG anti-proliferation factor 1)
- PHLDA3 (pleckstrin homology like domain family A member 3)
- FRMPD2B (FERM and PDZ domain containing 2B (pseudogene))
- ELFN2 (extracellular leucine rich repeat and fibronectin type III domain containing 2)
- DRC4 (dynein regulatory complex subunit 4)
- GADD45A (growth arrest and DNA damage inducible alpha)
- TPSB2 (tryptase beta 2)
- RPH3A (rabphilin 3A)
- H4C11 (H4 clustered histone 11)
- H4C8 (H4 clustered histone 8)
- ZNF646 (zinc finger protein 646)
- MED28 (mediator complex subunit 28)
- TREH (trehalase)
- EDA2R (ectodysplasin A2 receptor)
- ADNP (activity dependent neuroprotector homeobox)
- LDLRAD1 (low density lipoprotein receptor class A domain containing 1)
- GRHL3 (grainyhead like transcription factor 3)
- PTCHD4 (patched domain containing 4)
- H4C3 (H4 clustered histone 3)
- ZBBX (zinc finger B-box domain containing)
- CMBL (carboxymethylenebutenolidase homolog)
- GAMT (guanidinoacetate N-methyltransferase)
- XPC (XPC complex subunit, DNA damage recognition and repair factor)
- RPL29 (ribosomal protein L29)
- POU3F1 (POU class 3 homeobox 1)
- ACER2 (alkaline ceramidase 2)
- APOD (apolipoprotein D)
- DDB2 (damage specific DNA binding protein 2)
- INPP5D (inositol polyphosphate-5-phosphatase D)
- GRIK3 (glutamate ionotropic receptor kainate type subunit 3)
- CCDC174 (coiled-coil domain containing 174)
- REEP2 (receptor accessory protein 2)
- GDF15 (growth differentiation factor 15)
- H4C16 (H4 histone 16)
- FAM222A (family with sequence similarity 222 member A)
- C1QL1 (complement C1q like 1)
- MYH14 (myosin heavy chain 14)
